# zidovudine

Organism: Homo sapiens
Source: DSigDB
Evidence: approved drug, ChEMBL activity

Targets (5):
- CYP1A2 (cytochrome P450 family 1 subfamily A member 2)
- CYP2C19 (cytochrome P450 family 2 subfamily C member 19)
- CYP2C9 (cytochrome P450 family 2 subfamily C member 9)
- CYP2D6 (cytochrome P450 family 2 subfamily D member 6 (gene/pseudogene))
- CYP3A4 (cytochrome P450 family 3 subfamily A member 4)
